# resistance to chemicals: decreased (unsaturated fatty acid)

Organism: Saccharomyces cerevisiae S288C
Source: Saccharomyces Genome Database phenotype annotations

Genes whose perturbation gives this phenotype (1):
- TSC3 (Tsc3p): null, systematic mutation set PMID:19690167

Parent terms: is a resistance to chemicals: decreased
